GO term: cleavage body
Species: Gallus gallus
Database: Gene Ontology annotations
Description: A nuclear body that contains proteins involved in pre-mRNA 3'-end cleavage and polyadenylation, such as DDX1, CSTF2 and CPSFs, as well as the transcription factors TFIIE and TFIIF. Cleavage bodies are localized adjacent to Cajal bodies and are involved in mRNA3'-end processing.
Identifier: GO:0071920
Parent terms: is a nuclear body
Aspect: cellular component
Evidence codes: IEA electronic annotation

Genes annotated directly (2):
- DDX1 (DEAD-box helicase 1): located in, IEA
- CSTF2 (cleavage stimulation factor subunit 2): located in, IEA
